immunodeficiency 69
Homo sapiens, Alliance of Genome Resources disease annotations

A T cell and NK cell immunodeficiency characterized by increased susceptibility to disseminated mycobacterial infection and failure of T and NK cells to produce gamma-interferon when stimulated in vitro that has material basis in homozygous or compound heterozygous mutation in the IFNG gene on chromosome 12q15.

Identifier: DOID:0112006
Synonyms: IFNG deficiency, autosomal recessive; IMD69; immunodeficiency 69, mycobacteriosis; immunodeficiency 69, mycobacteriosis, autosomal recessive
Parent terms: is a autosomal recessive disease; is a T cell and NK cell immunodeficiency; is a Nontuberculous Mycobacterium Infections
Evidence codes: IAGP association of genotype and phenotype

Associated genes (1):
- IFNG (interferon gamma): implicated, IAGP
